Clorazepate
Homo sapiens, Harmonizome dataset DrugBank Drug Targets

Link: http://www.drugbank.ca/drugs/DB00628
Set type: drug
Association: protein-drug associations by manual literature curation
Measurement: association by literature curation

Genes (17):
- GABRA1 (gamma-aminobutyric acid type A receptor subunit alpha1)
- GABRA2 (gamma-aminobutyric acid type A receptor subunit alpha2)
- GABRA3 (gamma-aminobutyric acid type A receptor subunit alpha3)
- GABRA4 (gamma-aminobutyric acid type A receptor subunit alpha4)
- GABRA5 (gamma-aminobutyric acid type A receptor subunit alpha5)
- GABRA6 (gamma-aminobutyric acid type A receptor subunit alpha6)
- GABRB1 (gamma-aminobutyric acid type A receptor subunit beta1)
- GABRB2 (gamma-aminobutyric acid type A receptor subunit beta2)
- GABRB3 (gamma-aminobutyric acid type A receptor subunit beta3)
- GABRD (gamma-aminobutyric acid type A receptor subunit delta)
- GABRE (gamma-aminobutyric acid type A receptor subunit epsilon)
- GABRG1 (gamma-aminobutyric acid type A receptor subunit gamma1)
- GABRG2 (gamma-aminobutyric acid type A receptor subunit gamma2)
- GABRG3 (gamma-aminobutyric acid type A receptor subunit gamma3)
- GABRP (gamma-aminobutyric acid type A receptor subunit pi)
- GABRQ (gamma-aminobutyric acid type A receptor subunit theta)
- TSPO (translocator protein)
